Organism: Mus musculus
Source: Gene Ontology annotations
Aspect: cellular component
Evidence codes: IDA direct assay; ISO sequence orthology; ISS sequence or structural similarity

Genes annotated directly (3):
- Appl2 (adaptor protein, phosphotyrosine interaction, PH domain and leucine zipper containing 2): located in, IDA PMID:27219021
- Mtmr4 (myotubularin related protein 4): is active in, ISS; ISO
- Rab31 (RAB31, member RAS oncogene family): located in, IDA PMID:25568335

GO term: early phagosome membrane
The lipid bilayer surrounding an early phagosome.
Identifier: GO:0036186
Synonyms: early phagocytic vesicle membrane
Parent terms: is a phagocytic vesicle membrane; part of early phagosome
